PKM
Homo sapiens, Harmonizome dataset PhosphoSitePlus Substrates of Kinases

pyruvate kinase, muscle. This gene encodes a protein involved in glycolysis. The encoded protein is a pyruvate kinase that catalyzes the transfer of a phosphoryl group from phosphoenolpyruvate to ADP, generating ATP and pyruvate. This protein has been shown to interact with thyroid hormone and may mediate cellular metabolic effects induced by thyroid hormones. This protein has been found to bind Opa protein, a bacterial outer membrane protein involved in gonococcal adherence to and invasion of human cells, suggesting a role of this protein in bacterial pathogenesis. Several alternatively spliced transcript variants encoding a few distinct isoforms have been reported. [provided by RefSeq, May 2011] (NCBI Entrez Gene Database, 5315)

Link: http://www.ncbi.nlm.nih.gov/gene/5315
Set type: kinase
Association: substrate-kinase associations from low-throughput or high-throughput phosphoproteomics data
Measurement: association by data aggregation

Genes (2):
- BUB3 (BUB3 mitotic checkpoint protein)
- STAT3 (signal transducer and activator of transcription 3)
